Panel: Fetal anomalies (part 8 of 9)
Species: Homo sapiens
Database: PanelApp Australia gene panels (green: diagnostic grade; amber: borderline; red: low evidence)
Description: The Fetal Anomalies panel is intended to be used in the prenatal setting where multidisciplinary review (e.g. clinical geneticist, maternal-fetal medicine specialist, genetic pathologist, clinical scientist, paediatric subspecialist) considers a monogenic disorder is likely based on the presenting clinical features. It can also be used to direct analysis as part of fetal molecular autopsy. Common example clinical indications include: • Multiple structural anomalies • Suspected skeletal dysplasias (IUGR of placental origin should be excluded) • Large echogenic kidneys (in the absence of ureter or bladder outlet obstruction) • Major CNS abnormalities (excluding neural tube defects) • Multiple contractures (excluding isolated bilateral talipes) • Nuchal translucency of greater than 6.5mm plus another anomaly (that can include a minor finding) • Isolated non-immune fetal hydrops (detected at or after the routine 18-20-week scan in the second or third trimesters), defined as fluid/oedema in at least two compartments (e.g. skin, pleural, pericardial or ascites). Chromosomal microarray is strongly recommended prior to genomic testing. More targeted panels such as Hydrops, Ventriculomegaly, Arhthrogryposis are also available. This panel is based on a targeted virtual gene panel for developmental disorders developed by the PAGE (Prenatal Assessment of Genomes and Exomes) group, Lord et al 2019, and subsequent refinement by Genomics England/NHS Genomic Medicine Service. It incorporates panels used in the Melbourne Genomics Perinatal Molecular Autopsy study.

Genes on the panel, continued:
- ZIC2: green, (monoallelic; Holoprosencephaly 5, OMIM #609637; MONDO:0012322) PMID:20531442 PMID:9771712
- TMPRSS7: red, (biallelic; Neurodevelopmental disorder, TMPRSS7-related) PMID:40796295
- FRA10AC1: green, (biallelic; Neurodevelopmental disorder with growth retardation, dysmorphic facies, and corpus callosum abnormalities, MIM# 620113)
- AP1S2: green, (x-linked; Pettigrew syndrome, OMIM:304340) PMID:30714330
- MDFIC: green, (biallelic; Lymphatic malformation 12, MIM# 620014) PMID:35235341
- KIF21B: green, (monoallelic; Neurodevelopmental disorder MONDO:0700092, KIF21B-related) PMID:32415109
- CDK13: green, (monoallelic; Congenital heart defects, dysmorphic facial features, and intellectual developmental disorder, 617360) PMID:29021403 PMID:29393965
- RPS19: green, (monoallelic; Diamond-Blackfan anaemia 1, MIM# 105650; MONDO:0007110) PMID:9988267 PMID:10590074
- PAICS: amber, (biallelic; PAICS deficiency, MONDO:0859003; Phosphoribosylaminoimidazole carboxylase deficiency, MIM:619859) PMID:31600779 PMID:42569864
- NANS: green, (biallelic; Spondyloepimetaphyseal dysplasia, Camera-Genevieve type (MIM#610442)) PMID:27213289
- GZF1: green, (biallelic; Joint laxity, short stature, and myopia, OMIM:617662; Joint laxity, short stature, and myopia, MONDO:0060556) PMID:33009817 PMID:28475863
- RBPJ: green, (monoallelic; Adams-Oliver syndrome 3, MIM#614814) PMID:22883147 PMID:28160419
- CFAP298: green, (biallelic; Primary ciliary dyskinesia 26, MONDO:0014211; Ciliary dyskinesia, primary, 26, OMIM:615500) PMID:24094744
- RAI1: green, (monoallelic; Smith-Magenis syndrome (MIM#182290)) PMID:11404004 PMID:12652298
- AGMO (alkylglycerol monooxygenase): red, (biallelic; neurodevelopmental disorder, AGMO-related MONDO#0700092) PMID:31555905 PMID:27000257
- CAVIN1: red, (biallelic; Lipodystrophy, congenital generalized, type 4 , MIM# 613327)
- GDF1 (growth differentiation factor 1): green, (both monoallelic and biallelic; Congenital heart defects, multiple types, 6 613854; Right atrial isomerism (Ivemark) 208530) PMID:17924340 PMID:20413652
- CYP26B1: green, (biallelic; Craniosynostosis with radiohumeral fusions and other skeletal and craniofacial anomalies, MIM# 614416) PMID:27410456 PMID:22019272
- TOP2B: green, (monoallelic; B-cell immunodeficiency, distal limb anomalies, and urogenital malformations, MIM# 609296) PMID:31409799
- PAX2: green, (monoallelic; Papillorenal syndrome, MIM# 120330; Renal coloboma syndrome, MONDO:0007352) PMID:21654726 PMID:24676634
- AARS1: green, (biallelic; Developmental and epileptic encephalopathy 29, OMIM:616339; Developmental and epileptic encephalopathy, 29, MONDO:0014593) PMID:28493438 PMID:25817015
- LIPT2: red, (biallelic; Encephalopathy, neonatal severe, with lactic acidosis and brain abnormalities, MIM#617668) PMID:28757203
- KDM5C: green, (x-linked; Intellectual developmental disorder, X-linked syndromic, Claes-Jensen type MIM# 300534; MONDO:0010355) PMID:15586325 PMID:32279304
- AKT1: green, (monoallelic; Cowden syndrome 6, MIM#615109; Proteus syndrome, somatic, MIM# 176920) PMID:33030203 PMID:23246288
- G6PC3: green, (biallelic; Dursun syndrome 612541; Neutropenia, severe congenital 4, autosomal recessive 612541) PMID:20717171 PMID:21385794
- ATP1A2: green, (both monoallelic and biallelic; Fetal akinesia, respiratory insufficiency, microcephaly, polymicrogyria, and dysmorphic facies, MIM# 619602; Developmental and epileptic encephalopathy 98, MIM#) PMID:30690204 PMID:31608932
- UBA5: red, (biallelic; Epileptic encephalopathy, early infantile, 44 (MIM#617132)) PMID:27545674 PMID:27545681
- CDCA8 (cell division cycle associated 8): red, (monoallelic; Congenital hypothyroidism, thyroid dysgenesis, no OMIM #) PMID:28025328 PMID:29546359
- CIROZ: green, (biallelic; Heterotaxy, visceral, MONDO:0018677, CIROZ-related) PMID:39753129
- EED: green, (monoallelic; Cohen-Gibson syndrome, MONDO:0060510; Cohen-Gibson syndrome, OMIM:617561) PMID:25787343 PMID:27193220
- ZEB2: green, (monoallelic; Mowat-Wilson syndrome, MIM# 235730; MONDO:0009341) PMID:29300384
- MMP21: green, (both monoallelic and biallelic; Heterotaxy, visceral, 7, autosomal, MIM# 616749) PMID:42630107 PMID:40679208
- TRPM7: amber, (monoallelic; Cardiac arrhythmia, stillbirth) PMID:32503408 PMID:31423533
- CHMP1A: green, (biallelic; Pontocerebellar hypoplasia type 8, MONDO:0013990; Pontocerebellar hypoplasia, type 8, OMIM:614961) PMID:23023333
- AAAS: red, (biallelic; Triple-A syndrome, MONDO:0009279; Achalasia-addisonianism-alacrimia syndrome, OMIM:231550)
- STK4: green, (biallelic; T-cell immunodeficiency, recurrent infections, autoimmunity, and cardiac malformations - MIM#614868) PMID:22294732 PMID:26117625
- HYDIN (HYDIN axonemal central pair apparatus protein): red, (biallelic; Ciliary dyskinesia, primary, 5 (MIM#08647)) PMID:30712880 PMID:23022101
- TSC1: green, (monoallelic; Tuberous sclerosis-1, MIM# 191100)
- PYCR2 (pyrroline-5-carboxylate reductase 2): red, (biallelic; Leukodystrophy, hypomyelinating, 10, MIM#	616420)
- ATRX: green, (x-linked; ATR-X-related syndrome MONDO:0016980) PMID:20301622
- PEX16: green, (biallelic; Peroxisome biogenesis disorder 8A (Zellweger), MIM# 614876) PMID:21031596
- PORCN: green, (x-linked; Focal dermal hypoplasia, MIM# 305600) PMID:25026905
- PIK3R2: green, (monoallelic; Megalencephaly-polymicrogyria-polydactyly-hydrocephalus syndrome 1, MIM# 603387) PMID:28425981 PMID:22729224
- TBC1D7: amber, (biallelic; Macrocephaly/megalencephaly syndrome, autosomal recessive - MIM#248000) PMID:23687350 PMID:24515783
- TSC2: green, (monoallelic; Tuberous sclerosis-2, MIM# 613254)
- LINS1: amber, (biallelic; Mental retardation, autosomal recessive 27 (MIM#614340); autosomal recessive intellectual disability (MIM#614340)) PMID:23773660 PMID:21937992
- GNA11: red, (monoallelic; Hypocalcemia, autosomal dominant 2 MIM#615361; Hypocalciuric hypercalcemia, type II MIM#145981) PMID:23802536 PMID:23802516
- CCDC40: green, (biallelic; Ciliary dyskinesia, primary, 15, MIM#613808) PMID:21131974 PMID:23255504
- CEP55: green, (biallelic; Multinucleated neurons, anhydramnios, renal dysplasia, cerebellar hypoplasia, and hydranencephaly, 236500; lethal CEP55-related syndromes) PMID:28295209 PMID:28264986
- TBX2: amber, (monoallelic; Vertebral anomalies and variable endocrine and T-cell dysfunction - MIM#618223; Congenital heart disease) PMID:29726930
- SLC26A7: red, (biallelic; Thyroid dyshormogenesis - no OMIM gene disease association) PMID:34780050 PMID:32486989
- FGF10: green, (monoallelic; Lacrimoauriculodentodigital syndrome (149730)) PMID:15654336 PMID:16501574
- CASK: green, (x-linked; FG syndrome 4, MIM# 300422; Mental retardation, with or without nystagmus, MIM# 300422) PMID:24278995
- PKP2: green, (biallelic; Dilated cardiomyopathy, MONDO:0005021, PKP2-related; dilated cardiomyopathy)
- ABCB7: red, (x-linked; Anaemia, sideroblastic, with ataxia, MIM# 301310)
- EVC2: green, (biallelic; Ellis-van Creveld syndrome (MIM#225500)) PMID:23220543
- TRIP12: red, (monoallelic; Mental retardation autosomal dominant 49, Clark-Baraitser Syndrome, MIM#617752) PMID:27848077 PMID:28251352
- PIGT: green, (biallelic; Multiple congenital anomalies-hypotonia-seizures syndrome 3, MIM# 615398, MONDO:0014165) PMID:30976099 PMID:25943031
- PPP2R5D (protein phosphatase 2 regulatory subunit B'delta): green, (monoallelic; Houge-Janssens syndrome 1, MIM#616355) PMID:32074998 PMID:26168268
- NPRL2: green, (monoallelic; Epilepsy, familial focal, with variable foci 2 - MIM#617116) PMID:29281825 PMID:27173016
- BBIP1: green, (biallelic; Bardet-Biedl syndrome 18, MIM#615995) PMID:24026985 PMID:32055034
- NDUFV1 (NADH:ubiquinone oxidoreductase core subunit V1): red, (biallelic; Mitochondrial complex I deficiency, nuclear type 4 MIM#618225) PMID:34807224
- RRM2B: red, (biallelic; Mitochondrial DNA depletion syndrome 8A (encephalomyopathic type with renal tubulopathy) MIM#612075; Mitochondrial DNA depletion syndrome 8B (MNGIE type) MIM#61) PMID:24741716
- GM2A: amber, (biallelic; GM2-gangliosidosis, AB variant MIM#272750) PMID:28417072 PMID:28192816
- GTF2E2: red, (biallelic; Trichothiodystrophy 6, nonphotosensitive, MIM #616943) PMID:28973399
- RREB1 (ras responsive element binding protein 1): green, (monoallelic; Rasopathy, MONDO:0021060, RREB1-related) PMID:32938917 PMID:38332451
- TOGARAM1: green, (biallelic; Joubert syndrome 37, MIM# 619185) PMID:32747439
- LDB3 (LIM domain binding 3): red, (monoallelic; Cardiomyopathy, dilated, 1C, with or without LVNC MIM#601493; Cardiomyopathy, hypertrophic, 24 MIM#601493) PMID:17394203 PMID:26419279
- CIT (citron rho-interacting serine/threonine kinase): green, (biallelic; Microcephaly 17, primary, autosomal recessive, OMIM:617090; Microcephaly 17, primary, autosomal recessive, MONDO:0014908) PMID:27453578 PMID:27503289
- CSTA: red, (biallelic; Peeling skin syndrome 4, MIM# 607936)
- NDUFS7: red, (biallelic; Mitochondrial complex I deficiency, nuclear type 3, MIM#618224) PMID:17604671 PMID:17275378
- PNPLA6: amber, (biallelic; Oliver-McFarlane syndrome - MIM#275400) PMID:35069422 PMID:33818269
- ZNF699: green, (biallelic; DEGCAGS syndrome - #619488) PMID:33875846
- FUCA1: red, (biallelic; Fucosidosis, MIM# 230000)
- PHF6: red, (x-linked; Borjeson-Forssman-Lehmann syndrome, OMIM # 301900)
- CACHD1: green, (biallelic; syndromic complex neurodevelopmental disorder MONDO:0800439)
- HIBCH: green, (biallelic; 3-hydroxyisobutryl-CoA hydrolase deficiency, MIM# 250620) PMID:26026795 PMID:25251209
- ABCB11: red, (biallelic; Cholestasis, benign recurrent intrahepatic, 2, MIM# 605479 AR Cholestasis, progressive familial intrahepatic 2, MIM# 601847 AR)
- SEC23B: green, (biallelic; Dyserythropoietic anemia, congenital, type II 224100; COPII component SEC23B (Disorders of multiple glycosylation and other glycosylation pathways, V-ATPase def) PMID:20381388
- SMS: red, (x-linked; Mental retardation, X-linked, Snyder-Robinson type, OMIM:309583; Syndromic X-linked intellectual disability Snyder type, MONDO:0010664)
- BNC2: green, (monoallelic; Lower urinary tract obstruction, congenital, MIM #618612) PMID:31656805 PMID:31051115
- GBA1: green, (biallelic; Gaucher disease, perinatal lethal, MIM# 608013) PMID:30712880 PMID:12838552
- FRMPD4 (FERM and PDZ domain containing 4): green, (x-linked; Intellectual Disability, X-linked 104, MIM#300983) PMID:25644381 PMID:29267967
- ANKLE2: green, (biallelic; Microcephaly 16, primary, autosomal recessive, MIM# 616681) PMID:25259927 PMID:30214071
- B3GALT6: green, (biallelic; Al-Gazali syndrome, MIM# 609465; Ehlers-Danlos syndrome, spondylodysplastic type, 2, MIM#615349) PMID:23664117 PMID:29931299
- ACAN: green, (both monoallelic and biallelic; Spondyloepimetaphyseal dysplasia, aggrecan type, OMIM# 612813; Short stature and advanced bone age, with or without early-onset osteoarthritis and/or osteochond) PMID:24762113 PMID:27870580
- SMPD1: green, (biallelic; Niemann-Pick disease, type A, MIM# 257200; MONDO:0009756) PMID:32292456 PMID:32280632
- RECQL4: green, (biallelic; Baller-Gerold syndrome, MIM# 218600; RAPADILINO syndrome, MIM# 266280)
- TRPV3: red, (monoallelic; Olmsted syndrome 1, MIM#	614594)
- TFAP2B (transcription factor AP-2 beta): green, (monoallelic; Char syndrome, MIM# 169100; Syndromic craniosynostosis) PMID:31292255
- KMT2E (lysine methyltransferase 2E (inactive)): amber, (monoallelic; O'Donnell-Luria-Rodan syndrome MIM#618512) PMID:31079897 PMID:33111303
- SCNM1: green, (biallelic; Orofaciodigital syndrome 19, MONDO:0859310) PMID:41291844 PMID:36084634
- STXBP1: red, (both monoallelic and biallelic; Developmental and epileptic encephalopathy 4 (MIM#612164)) PMID:31855252 PMID:18469812
- RAF1: green, (monoallelic; Noonan syndrome 5, MIM# 611553) PMID:17603483 PMID:17603482
- SCUBE3: green, (biallelic; Short stature, facial dysmorphism, and skeletal anomalies with or without cardiac anomalies OMIM:619184; short stature, facial dysmorphism, and skeletal anomali) PMID:33308444
- AGPAT2: red, (biallelic; Lipodystrophy, congenital generalized, type 1, MIM# 608594) PMID:22902344 PMID:11967537
- LAMA2: green, (biallelic; Muscular dystrophy, congenital, merosin deficient or partially deficient, MIM# 607855) PMID:30055037
- TKT: amber, (biallelic; Short stature, developmental delay, and congenital heart defects; OMIM #617044) PMID:27259054
- GATM (glycine amidinotransferase): red, (biallelic; Cerebral creatine deficiency syndrome 3, MIM# 612718) PMID:12468279 PMID:20682460
- DIS3L2: green, (biallelic; Perlman syndrome MIM# 267000) PMID:22306653 PMID:28328139
- SLC35A2: green, (x-linked; Congenital disorder of glycosylation, type IIm (MIM #300896)) PMID:23561849 PMID:24115232
- RTTN: green, (biallelic; Microcephaly, short stature, and polymicrogyria with seizures, MIM# 614833; Microcephalic primordial dwarfism due to RTTN deficiency MONDO:0018764) PMID:22939636 PMID:26608784
- FOXP2: red, (monoallelic; Speech-language disorder-1, MIM# 602081) PMID:15877281 PMID:15983371
- VPS13B: amber, (biallelic; Cohen syndrome (MIM# 216550)) PMID:20683995
- CFL2: red, (biallelic; Nemaline myopathy 7, MONDO:0012538; Nemaline myopathy 7, autosomal recessive, OMIM:610687) PMID:17160903 PMID:22560515
- ALG8: green, (biallelic; Congenital disorder of glycosylation, type Ih, MIM# 608104) PMID:26066342
- SKIC3: red, (biallelic; Trichohepatoenteric syndrome 1, MIM# 222470) PMID:20176027 PMID:17318842
- CCNQ: green, (x-linked; STAR syndrome MIM#300707) PMID:18297069 PMID:8818947
- NFIB: green, (monoallelic; Macrocephaly, acquired, with impaired intellectual development - MIM#618286) PMID:30388402 PMID:33130023
- DUOXA2: red, (biallelic; Thyroid dyshormonogenesis 5, MIM# 274900)
- CTNS: red, (biallelic; Cystinosis, late-onset juvenile or adolescent nephropathic MIM#219900; Cystinosis, nephropathic MIM#219800) PMID:32564281 PMID:20301574
- SEPSECS: green, (biallelic; Pontocerebellar hypoplasia type 2D, MIM#613811) PMID:26805434 PMID:26888482
- AMPD2: green, (biallelic; Pontocerebellar hypoplasia, type 9, MIM#615809) PMID:23911318 PMID:27066553
- NDUFAF5: green, (biallelic; Mitochondrial complex I deficiency, nuclear type 16, MIM# 618238) PMID:30266093 PMID:18940309
- ATP6V1B1: red, (biallelic; Distal renal tubular acidosis 2 with progressive sensorineural hearing loss, MIM# 267300)
- MPV17: red, (biallelic; Mitochondrial DNA depletion syndrome 6 (hepatocerebral type), OMIM #256810) PMID:22593919
- GNPAT: green, (biallelic; Rhizomelic chondrodysplasia punctata, type 2, MIM# 222765; MONDO:0009112) PMID:9536089 PMID:11152660
- CKAP2L: green, (biallelic; Filippi syndrome, MIM# 272440) PMID:25439729 PMID:33913579
- MEOX1: green, (biallelic; Klippel-Feil syndrome 2, OMIM:214300; Klippel-Feil syndrome 2, autosomal recessive, MONDO:0008958) PMID:24073994 PMID:23290072
- TAPT1: amber, (biallelic; Osteochondrodysplasia, complex lethal, Symoens-Barnes-Gistelinck type (MIM#616897))
- COL10A1: green, (both monoallelic and biallelic; Metaphyseal chondrodysplasia, Schmid type, MIM#156500) PMID:15880705 PMID:31633898
- RRAS (RAS related): amber, (monoallelic; Noonan syndrome) PMID:24705357
- NALCN: green, (both monoallelic and biallelic; Congenital contractures of the limbs and face, hypotonia, and developmental delay (MIM#616266); Hypotonia, infantile, with psychomotor retardation and character) PMID:25683120 PMID:23749988
- B4GAT1: green, (biallelic; Muscular dystrophy-dystroglycanopathy (congenital with brain and eye anomalies), type A, 13, 615287) PMID:23359570 PMID:23877401
- MN1: green, (monoallelic; CEBALID syndrome, OMIM:618774; CEBALID syndrome, MONDO:0032908) PMID:31834374 PMID:31839203
- TRPV6 (transient receptor potential cation channel subfamily V member 6): green, (biallelic; Hyperparathyroidism, transient neonatal, MIM#618188) PMID:32383311 PMID:31930989
- ALG6: green, (biallelic; Congenital disorder of glycosylation, type Ic (MIM#603147)) PMID:10914684 PMID:27498540
- FANCB: green, (x-linked; Fanconi anaemia, complementation group B, MIM# 300514; MONDO:0010351) PMID:28425981 PMID:21910217
- MGAT2: amber, (biallelic; Congenital disorder of glycosylation, type IIa, MIM# 212066; MGAT2-CDG, MONDO:0008908) PMID:8808595 PMID:11228641
- NONO: green, (x-linked; Mental retardation, X-linked, syndromic 34, MIM# 300967; Ventricular septal defect (VSD)) PMID:32397791 PMID:26571461
- GON7 (GON7 subunit of KEOPS complex): amber, (biallelic; Galloway-Mowat syndrome 9, MIM# 619603) PMID:31481669
- RPS24 (ribosomal protein S24): green, (monoallelic; Diamond-blackfan anemia 3, OMIM:610629; Diamond-Blackfan anemia 3, MONDO:0012529)
- HSPG2: green, (biallelic; Dyssegmental dysplasia, Rolland-Desbuquois type (MONDO:0009139); Schwartz-Jampel syndrome, MONDO:0009717) PMID:38424183
- VPS53: green, (biallelic; Pontocerebellar hypoplasia, type 2E, OMIM #615851) PMID:12920088 PMID:24577744
- COL11A1: green, (both monoallelic and biallelic; Fibrochondrogenesis 1, MIM# 228520; Marshall syndrome, MIM# 154780)
- FAM149B1: green, (biallelic; Joubert syndrome 36 - MIM#618763) PMID:30905400
- ABHD16A: green, (biallelic; Spastic paraplegia 86, autosomal recessive, MIM# 619735)
- TPM3: green, (both monoallelic and biallelic; Myopathy, congenital, with fiber-type disproportion, MIM# 255310)
- OTUD6B: green, (biallelic; Intellectual developmental disorder with dysmorphic facies, seizures, and distal limb anomalies, OMIM #617452) PMID:28343629 PMID:32924626
- TBX18: green, (monoallelic; Congenital anomalies of kidney and urinary tract 2, MIM# 143400) PMID:26235987
- CHRDL1: red, (x-linked; Megalocornea 1, X-linked, MIM# 309300)
- LAMP2: red, (x-linked; Danon disease (MIM#300257)) PMID:25228319 PMID:27165304
- SLC27A4: green, (biallelic; Ichthyosis prematurity syndrome, MIM#608649) PMID:21856041 PMID:19631310
- SDHAF1: red, (biallelic; Mitochondrial complex II deficiency, nuclear type 2, MIM# 619166) PMID:19465911 PMID:26749241
- MCPH1: green, (biallelic; Microcephaly 1, primary, autosomal recessive, MIM# 251200) PMID:33461977
- AGXT: red, (biallelic; Hyperoxaluria, primary, type 1, MIM# 259900 MONDO:0009823) PMID:2039493 PMID:19479957
- SLX4: green, (biallelic; Fanconi anaemia, complementation group P, MIM# 613951; MONDO:0013499) PMID:21240277 PMID:21240275
- CNOT1: green, (monoallelic; Holoprosencephaly 12 with or without pancreatic agenesis MONDO:0032787; Vissers-Bodmer syndrome, MIM#619033) PMID:31006513 PMID:31006510
- AP4E1: green, (biallelic; Spastic paraplegia 51, autosomal recessive, MIM# 613744; MONDO:0013401) PMID:20972249 PMID:21620353
- PCYT2: red, (biallelic; Spastic paraplegia 82, autosomal recessive	MIM#618770) PMID:31637422
- RPS29: amber, (monoallelic; Diamond-Blackfan anemia 13 - MIM#615909) PMID:24829207
- NSD2: green, (monoallelic; Rauch-Steindl syndrome, MIM# 619695) PMID:30345613 PMID:31171569
- PTPN11: green, (monoallelic; LEOPARD syndrome 1, AD, MIM#151100 AD; Noonan syndrome 1, AD, MIM#163950) PMID:11992261 PMID:21533187
- CFC1: green, (monoallelic; Heterotaxy, visceral, 2, autosomal 605376) PMID:11062482 PMID:11799476
- RNU4-2: green, (both monoallelic and biallelic; ReNU syndrome (MIM# 620851)) PMID:38991538 PMID:40297424
- MYPN: red, (biallelic; Nemaline myopathy 11, autosomal recessive, MIM# 617336) PMID:28017374 PMID:28220527
- ZBTB18: green, (monoallelic; Mental retardation, autosomal dominant 22, MIM# 612337; Intellectual disability) PMID:29573576
- DNAH11: green, (biallelic; Ciliary dyskinesia, primary, 7, with or without situs inversus, MIM#611884) PMID:12142464 PMID:18022865
- ACTB: green, (monoallelic; Baraitser-Winter syndrome 1, MIM#243310)
- EMD: red, (x-linked; Emery-Dreifuss muscular dystrophy 1, X-linked 310300) PMID:26247046 PMID:21697856
- POLE: green, (biallelic; IMAGE-I syndrome 618336) PMID:23230001 PMID:25948378
- ASXL2: green, (monoallelic; Shashi-Pena syndrome, MIM# 617190) PMID:27693232 PMID:33751773
- MYO9A: amber, (biallelic; Myasthenic syndrome, congenital, 24, presynaptic, OMIM:618198; Myasthenic syndrome, congenital, 24, presynaptic, MONDO:0032597) PMID:27259756 PMID:29462312
- COL27A1: green, (biallelic; Steel syndrome, OMIM #615155)
- DHODH: green, (biallelic; Miller syndrome, MIM# 263750) PMID:19915526 PMID:20220176
- COG4: green, (both monoallelic and biallelic; Congenital disorder of glycosylation, type IIj 613489; Saul-Wilson syndrome, MIM #618150) PMID:31949312 PMID:30290151
- ITGA3: green, (biallelic; Interstitial lung disease, nephrotic syndrome, and epidermolysis bullosa, congenital, MIM# 614748) PMID:22512483 PMID:25810266
- SPRED1: red, (monoallelic; Legius syndrome, MIM# 611431) PMID:17704776 PMID:19366998
- TRAPPC12: green, (biallelic; Hydrocephaly; Encephalopathy, progressive, early-onset, with brain atrophy and spasticity, OMIM:617669) PMID:28777934 PMID:32347653
- FARS2: red, (biallelic; Combined oxidative phosphorylation deficiency 14, MIM#614946) PMID:28043061 PMID:29326872
- ZMIZ1 (zinc finger MIZ-type containing 1): green, (monoallelic; Neurodevelopmental disorder with dysmorphic facies and distal skeletal anomalies - MIM#618659) PMID:30639322 PMID:31879022
- LRP2 (LDL receptor related protein 2): green, (biallelic; Donnai-Barrow syndrome, MIM# 222448)
- FYCO1: green, (biallelic; Cataract 18 (MIM#610019) AR) PMID:32355443
- DCHS1: green, (biallelic; Van Maldergem syndrome 1, MIM# 601390) PMID:27262615 PMID:22473091
- JAG1: green, (monoallelic; Alagille syndrome 1, MIM#118450)
- GALNT2: amber, (biallelic; Congenital disorder of glycosylation, type IIt OMIM:618885) PMID:27508872 PMID:32293671
- CAMK2A (calcium/calmodulin dependent protein kinase II alpha): red, (both monoallelic and biallelic (but biallelic mutations cause a more severe disease form); Mental retardation, autosomal recessive 63 MIM#618095; Mental retardation, autosomal dominant 53 MIM#617798) PMID:32600977 PMID:29784083
- EBF3: green, (monoallelic; Hypotonia, ataxia, and delayed development syndrome MONDO:0015021; Hypotonia, ataxia, and delayed development syndrome OMIM:617330) PMID:28017373 PMID:28017372
- GDF5 (growth differentiation factor 5): green, (both monoallelic and biallelic (but biallelic mutations cause a more severe disease form); Grebe type chondrodysplasia (MIM#200700); Du Pan syndrome (MIM#228900)) PMID:33333243
- HDAC8: green, (x-linked; Cornelia de Lange syndrome 5, MIM# 300882) PMID:30614194 PMID:24403048
- KAT6A: green, (monoallelic; Arboleda-Tham syndrome MIM#616268) PMID:30245513
- CSPP1: green, (biallelic; Joubert syndrome 21, MIM# 615636; MONDO:0014288) PMID:24360808 PMID:24360803
- LTBP1: green, (biallelic; Cutis laxa, autosomal recessive, type IIE - MIM#619451) PMID:33991472
- TGFB1: red, (biallelic; Inflammatory bowel disease, immunodeficiency, and encephalopathy, MIM# 618213) PMID:29483653
- LMOD3: green, (biallelic; Nemaline myopathy 10, MIM# 616165) PMID:29331079 PMID:25250574
- H4C3: green, (monoallelic; Tessadori-van Haaften neurodevelopmental syndrome 1 MIM#619758) PMID:28920961
- UQCC2: green, (biallelic; Mitochondrial complex III deficiency, nuclear type 7 - MIM#615824) PMID:24385928 PMID:28804536
- PRG4: green, (biallelic; Camptodactyly-arthropathy-coxa vara-pericarditis syndrome 208250) PMID:10545950 PMID:29397575
- ECEL1: green, (biallelic; Arthrogryposis, distal, type 5D, MIM# 615065) PMID:23261301 PMID:23236030
- DPAGT1: green, (biallelic; Congenital disorder of glycosylation, type Ij, MIM# 608093; DPAGT1-CDG MONDO:0011964) PMID:12872255 PMID:22492991
- PCYT1A: red, (biallelic; Spondylometaphyseal dysplasia with cone-rod dystrophy, MIM# 608940)
- GMNN: green, (monoallelic; Meier-Gorlin syndrome 6, OMIM:616835; Meier-Gorlin syndrome 6, MONDO:0014794) PMID:26637980
- SLIT2: amber, (monoallelic; CAKUT MONDO:0019719, SLIT2-related) PMID:26026792 PMID:15130495
- NDP: green, (x-linked; Norrie disease, MIM# 310600) PMID:30125416
- USP14: green, (biallelic; Syndromic disease MONDO:0002254, USP14-related; Distal arthrogryposis, corpus callosum anomalies, and dysmorphic features) PMID:38469793
- FOXE3: green, (biallelic; Anterior segment dysgenesis 2, multiple subtypes, OMIM:610256; Cataract 34, multiple types, OMIM:612968) PMID:27218149 PMID:21150893
- DNMT3A: green, (monoallelic; Tatton-Brown-Rahman syndrome, MIM#	615879; Heyn-Sproul-Jackson syndrome, MIM#	618724) PMID:30478443 PMID:24614070
- MYL1: green, (biallelic; Myopathy, congenital, with fast-twitch (type II) fiber atrophy, OMIM:618414; Congenital myopathy with reduced type 2 muscle fibers, MONDO:0034109) PMID:30215711 PMID:40488356
- SPG11 (SPG11 vesicle trafficking associated, spatacsin): amber, (biallelic; Spastic paraplegia 11, autosomal recessive, MIM# 604360) PMID:33581793
- UNC50: amber, (biallelic; Arthrogryposis multiplex congenita) PMID:29016857 PMID:33820833
- RSPH4A: red, (biallelic; Ciliary dyskinesia, primary 612649) PMID:25789548
- SLC17A5 (solute carrier family 17 member 5): green, (biallelic; Sialic acid storage disorder, infantile, MIM#269920; MONDO:0010027) PMID:33862140 PMID:10581036
- KCTD7: red, (biallelic; Epilepsy, progressive myoclonic 3, with or without intracellular inclusions (MIM#611726)) PMID:33767931 PMID:33970744
- DNAAF6: green, (x-linked; Ciliary dyskinesia, primary, 36, X-linked, OMIM:300991; Ciliary dyskinesia, primary, 36, X-linked, MONDO:0010517) PMID:28041644 PMID:24421334
- HEY2 (hes related family bHLH transcription factor with YRPW motif 2): amber, (both monoallelic and biallelic (but biallelic mutations cause a more severe disease form); congenital heart defects and thoracic aortic aneurysms) PMID:32820247
- NECTIN4: green, (biallelic; Ectodermal dysplasia-syndactyly syndrome 1 (MIM#613573)) PMID:24577405 PMID:20691405
- SLC6A8: amber, (x-linked; Cerebral creatine deficiency syndrome 1 (MIM#300352)) PMID:11898126 PMID:16738945
- PGAP1: green, (biallelic; Neurodevelopmental disorder with dysmorphic features, spasticity, and brain abnormalities, MIM# 615802) PMID:24482476 PMID:24784135
- TMEM98: green, (monoallelic; Nanophthalmos 4, MONDO:0014426; Nanophthalmos 4, OMIM:615972) PMID:24852644 PMID:26392740
- TAFAZZIN: green, (x-linked; Barth syndrome, MIM#302060) PMID:29476731 PMID:31598953
- TMEM165: green, (biallelic; Congenital disorder of glycosylation, type IIk, MIM# 614727; TMEM165-CDG, MONDO:0013870) PMID:22683087 PMID:28323990
- CDK20: green, (biallelic; Lemire-Marshall-Drivas-Chitayat syndrome, MIM# 621676) PMID:42409022
- SIN3A: green, (monoallelic; Witteveen-Kolk syndrome, MIM # 613406) PMID:27399968
- CHUK: amber, (both monoallelic and biallelic; Popliteal pterygium syndrome, Bartsocas-Papas type 2, MIM# 619339; Cocoon syndrome, MIM# 613630) PMID:25691407 PMID:20961246
- CARS2: red, (biallelic; Combined oxidative phosphorylation deficiency 27, MIM#616672) PMID:30139652 PMID:25787132
- D2HGDH: green, (biallelic; D-2-hydroxyglutaric aciduria, MIM# 600721)
- ACADVL: green, (biallelic; VLCAD deficiency, MIM# 201475)
- HPGD: red, (biallelic; Hypertrophic osteoarthropathy, primary, autosomal recessive 1 MIM#259100; Cranioosteoarthropathy MIM#259100) PMID:20406614 PMID:32282352
- MANBA: red, (biallelic; Mannosidosis, beta, MIM# 248510; MONDO:0009562)
- GRIN2A: red, (monoallelic; Epilepsy, focal, with speech disorder and with or without mental retardation, MIM# 245570) PMID:30544257
- CHST11: amber, (biallelic; Osteochondrodysplasia, brachydactyly, and overlapping malformed digits, MIM# 618167) PMID:29514872
- AKR1D1: red, (biallelic; Bile acid synthesis defect, congenital, 2, MIM# 235555) PMID:12970144 PMID:20522910
- PDE12: green, (biallelic; Mitochondrial disease MONDO:0044970, PDE12-related) PMID:39567835
- SHOX: green, (both monoallelic and biallelic (but biallelic mutations cause a more severe disease form); Leri-Weill dyschondrosteosis, MIM# 127300; Langer mesomelic dysplasia, MIM#249700)
- BBS4: green, (biallelic; Bardet-Biedl syndrome 4, MIM#615982; MONDO:0014433) PMID:28425981 PMID:12016587
- GABRB2: green, (monoallelic; Developmental and epileptic encephalopathy 92 MIM#617829) PMID:29100083 PMID:27789573
- CASR: red, (both monoallelic and biallelic; Hyperparathyroidism, neonatal, MIM# 239200)
- SIM1: red, (monoallelic; Severe obesity with neurobehavioral features) PMID:23778136 PMID:23778139
- BGN: red, (x-linked; Spondyloepimetaphyseal dysplasia, X-linked, MIM# 300106) PMID:27236923
- CCDC28B: amber, (biallelic; Joubert syndrome, MONDO:0018772) PMID:32139166
- CEP120: green, (biallelic; Joubert syndrome 31, MIM# 617761; Short-rib thoracic dysplasia 13 with or without polydactyly, MIM# 616300) PMID:27208211 PMID:33486889
- NHEJ1: green, (biallelic; Severe combined immunodeficiency with microcephaly, growth retardation, and sensitivity to ionizing radiation, MIM# 611291; Cernunnos-XLF deficiency MONDO:00126) PMID:30898087 PMID:30666249
- GATA4: green, (monoallelic; Atrial septal defect 2 MIM#607941; Atrioventricular septal defect 4 MIM#614430) PMID:12845333 PMID:18055909
- LRPPRC: amber, (biallelic; Mitochondrial complex IV deficiency, nuclear type 5, (French-Canadian) MIM#220111) PMID:32972427 PMID:26510951
- KRIT1 (KRIT1 ankyrin repeat containing): amber, (monoallelic; Cavernous malformations of CNS and retina MIM#116860; Cerebral cavernous malformations-1 MIM#116860) PMID:28749478 PMID:34556564
- ABCC8: red, (both monoallelic and biallelic; Diabetes mellitus, permanent neonatal 3, with or without neurologic features, MIM# 618857)
- DYNC1I2: green, (biallelic; Neurodevelopmental disorder with microcephaly and structural brain anomalies , MIM#618492) PMID:31079899
- NUBPL (NUBP iron-sulfur cluster assembly factor, mitochondrial): green, (biallelic; Mitochondrial complex I deficiency, nuclear type 21 (MIM#618242)) PMID:29982452
- SLC46A1: red, (biallelic; Folate malabsorption, hereditary, MIM# 229050) PMID:17446347 PMID:17129779
- HOXB1: red, (biallelic; Facial paresis, hereditary congenital, 3, MIM# 614744; MONDO:0013880) PMID:22770981 PMID:26007620
- FGFR1: green, (monoallelic; Pfeiffer syndrome, MIM# 101600)
- ANKS6: green, (biallelic; Nephronophthisis 16, MIM# 615382; MONDO:0014158) PMID:23793029 PMID:31678577
- ARF1: green, (monoallelic; Periventricular nodular heterotopia 8 (MIM#618185)) PMID:28868155 PMID:34353862
